# Bradycardia

Organism: Homo sapiens
Source: Enrichr library DisGeNET
Set type: genes associated with a disease
Resource: https://www.disgenet.org

Genes (52):
COQ9, NPPA, SCN9A, SLC25A20, GNAI2, EDN2, DST, LHB, DRD2, GCG, TRH, USP18, NISCH, ANK2, BRAT1, KCNQ1, KCNH2, CYP2D6, TRPM4, HTRA2, LIPT1, CRH, HTR1A, PAX8, HCN4,
PRL, EDN1, TMEM43, AGT, ADORA1, CHRM2, CACNA2D1, PDYN, LMNA, POMC, TSPYL1, UTS2, GNRH1, GLUL, CYP1A1, KCNJ2, PPA2, TACR1, KNG1, GNB5, NTS, TAC1, CAVIN1, SGO1, CACNA1D,
EDN3, SCN5A
